# hsa-miR-660

Organism: Homo sapiens
Source: Enrichr library TargetScan microRNA 2017
Set type: predicted targets of a microRNA
Resource: http://www.targetscan.org/

Genes (1824):
A1CF, A2ML1, A4GNT, AADACL3, AAK1, AASS, ABAT, ABCA12, ABCC9, ABCD2, ABHD13, ABLIM3, ABTB2, ACAP2, ACBD7, ACKR4, ACSL1, ACSL6, ACTR2, ACTRT3, ADAM11, ADAM12, ADAMTS6, ADAMTSL1, ADAT2,
ADCY1, ADCY5, ADGRA2, ADGRE2, ADGRL1, ADH7, ADISSP, ADM, AEBP2, AFAP1, AFF1, AFF2, AFF3, AGA, AGBL4, AGGF1, AGO1, AGPAT3, AGPAT4, AGPAT5, AICDA, AIFM1, AK2, AKAP9, AKIRIN2,
AKNAD1, AKR1D1, AKT1S1, AKT3, ALG2, ALKBH8, ALPK1, ALPK3, AMACR, AMDHD1, AMER1, AMER3, AMN1, AMOTL1, ANAPC5, ANK3, ANKFY1, ANKH, ANKIB1, ANKRD13A, ANKRD13C, ANKRD28, ANKRD34B, ANKRD45, ANKS1A,
ANKS6, ANTXR1, ANTXR2, AOC3, AP1G1, AP3S2, AP4E1, APLF, APLP2, APOBEC3F, APOM, APOOL, APP, APPL1, AQP7, ARAP2, ARFGEF2, ARHGAP20, ARHGAP26, ARHGAP28, ARHGAP29, ARHGAP36, ARHGEF12, ARHGEF15, ARHGEF6,
ARID3B, ARK2C, ARK2N, ARL1, ARL4C, ARL6, ARMC6, ARMCX3, ARMH3, ARNT2, ARPIN-AP3S2, ARRB1, ARRDC3, ART4, ASB5, ASCL4, ASPH, ASTN2, ASXL2, ATAD1, ATG16L1, ATG7, ATM, ATOH7, ATP11B,
ATP11C, ATP2A2, ATP5PB, ATP6V0A2, ATP6V1C1, ATP7A, ATPSCKMT, ATXN7, ATXN7L3, ATXN7L3B, AVPR1B, AWAT2, B3GAT1, B3GLCT, BAG5, BAGE2, BAGE3, BAGE4, BAGE5, BANK1, BARX2, BBLN, BCKDHB, BCKDK, BCL2,
BCL2L11, BCL2L2, BCO2, BCR, BEAN1, BEND4, BIVM, BLOC1S2, BMS1, BNC2, BORA, BORCS6, BPNT2, BRD3, BRWD1, BRWD3, BTBD9, BTF3L4, BTG1, BTLA, BZW1, C10orf71, C11orf21, C15orf32, C17orf58,
C19orf25, C1GALT1, C1QTNF3, C20orf202, C2CD4A, C2CD4B, C2orf68, C2orf69, C9, C9orf40, CA13, CABLES1, CABS1, CACNA1C, CACNA1E, CACNA2D4, CADM1, CADM2, CADPS2, CALCOCO2, CALCRL, CALM1, CAMK2D, CAMKK2, CAND2,
CAPN14, CARHSP1, CASP10, CASP7, CAVIN1, CBFA2T2, CBLL1, CBLN2, CBR4, CBX1, CCDC126, CCDC169-SOHLH2, CCDC30, CCDC33, CCDC47, CCDC50, CCDC71L, CCDC88A, CCDC9B, CCN4, CCND2, CCNG1, CCNI2, CCNJ, CCNY,
CCPG1, CCT5, CD177, CD244, CD28, CD320, CD33, CD40, CD44, CD47, CD59, CD6, CD8A, CD93, CDC42SE1, CDC50A, CDH13, CDH23, CDIP1, CDK2, CDKL2, CDR2L, CDS2, CEACAM6, CEACAM7,
CEBPG, CELF2, CELF5, CELSR1, CENPA, CEP126, CEP350, CEP44, CEP55, CEP63, CERS2, CERS6, CERT1, CFAP44, CFAP97, CGN, CHCHD1, CHCHD7, CHD7, CHODL, CHP2, CHST1, CHST11, CHST3, CHST6,
CIAO1, CILK1, CIMIP6, CISD2, CIT, CLCA2, CLCN4, CLCN5, CLDN1, CLDN10, CLDN12, CLEC1A, CLEC2D, CLEC3A, CLGN, CLIC2, CLIC5, CLLU1, CLMN, CLTC, CLVS1, CLXN, CLYBL, CMBL, CNDP2,
CNGA3, CNKSR3, CNNM4, CNOT12, CNOT6L, CNOT8, CNP, CNPY3, CNR2, CNTN2, COA3, COG5, COG6, COMMD9, COPZ1, COQ7, CORO2B, CORO6, COX16, COX19, CPEB3, CPED1, CPLANE1, CPLX2, CPNE7,
CPPED1, CREBRF, CREBZF, CREG2, CRIM1, CRIPTO, CRTC3, CSGALNACT2, CSNK1G1, CSRNP2, CSRNP3, CSTF2T, CTNNB1, CTSC, CTSV, CTXN2, CUL5, CXCL8, CXorf38, CYB5B, CYB5R1, CYBRD1, CYLD, CYP11A1, CYP11B1,
CYP20A1, CYP26B1, CYP4F11, CYP4V2, CYTIP, DAP3, DBT, DCAF10, DCAF11, DCAF12, DCAF17, DCAF7, DCBLD2, DCC, DCLK1, DCTN4, DCTN5, DDAH1, DDB1, DDHD1, DDHD2, DDI1, DDX46, DDX6, DENND2A,
DENND4C, DEPDC1B, DEPP1, DERL1, DGCR8, DGKB, DGKE, DHRS13, DHRS3, DHX15, DHX29, DIDO1, DIPK2A, DIPK2B, DIS3, DKK2, DLC1, DLL1, DLX4, DMAC1, DNAI4, DNAJA2, DNAJB7, DNAJC3, DNAL1,
DNASE2B, DNER, DNPEP, DNTT, DOCK8, DOK6, DPP10, DPYSL2, DPYSL3, DRP2, DSCR4, DSG1, DST, DSTYK, DTD2, DTL, DTNA, DUS4L, DUSP3, DUSP6, DYRK1A, DYRK2, E2F3, EAF1, EBAG9,
ECM2, EDA2R, EDNRB, EEF2K, EFCAB13, EFCAB14, EFNB2, EGR2, EHF, EHHADH, EIF1AX, EIF2S2, EIF3F, EIF4E3, EIF4H, EIF5A2, EIF5AL1, ELAC1, ELAPOR1, ELAPOR2, ELF1, ELF2, ELF3, ELFN2, ELK1,
ELK4, ELMO1, ELOA, ELOVL7, EMCN, ENDOD1, ENDOV, ENKUR, ENPP5, ENTHD1, ENTPD1, ENTPD7, ENTREP3, EPAS1, EPB41L4B, EPB41L5, EPG5, EPHA3, EPOP, ERAP1, ERBB2, ERBB4, ERCC4, ERGIC2, ERI2,
ERLIN1, ESPNL, ESR1, ESRRG, ETF1, ETS1, ETV1, ETV7, EXOC1, EXOG, EXTL1, EYA2, EYA4, EYS, F2R, FA2H, FAABTP, FABP2, FAF2, FAM110C, FAM117B, FAM124A, FAM180A, FAM199X, FAM216B,
FAM219A, FAM221B, FAM32A, FAM53B, FAR1, FBN1, FBXL17, FBXL20, FBXO10, FBXO11, FBXO28, FBXO34, FBXO41, FBXO44, FBXW11, FECH, FERMT1, FGF7, FHIP2A, FHL3, FIZ1, FKBP14, FKBP1A, FKBP4, FKBP5,
FLAD1, FLRT1, FLRT2, FLT1, FLYWCH2, FMN2, FNIP2, FOLH1, FOLH1B, FOXO1, FOXP2, FREM1, FRMD4B, FRZB, FSD1L, FSTL1, FUT1, FUT2, FUT9, FXN, FYCO1, FZD4, G3BP2, GAB3, GABRA4,
GABRA6, GABRB3, GABRE, GABRG1, GABRP, GAGE1, GALK2, GALNT1, GALNT10, GALNT16, GALNT4, GALNT7, GAPVD1, GAS7, GATAD2A, GATAD2B, GBA2, GBP3, GCNT1, GCOM1, GDA, GDAP1, GEMIN8, GFRA1, GGA2,
GGCX, GGPS1, GHSR, GIMAP1, GIPC2, GIT2, GJA5, GJC1, GJC2, GK5, GLG1, GLS, GNA14, GNAI3, GNAQ, GNE, GNG7, GNL3L, GNPNAT1, GNS, GOLGA1, GOLGA2, GOLGA3, GORAB, GORASP1,
GOSR2, GPANK1, GPNMB, GPR107, GPR155, GPR158, GPR176, GPR26, GPSM1, GRAMD1C, GREM2, GRHL1, GRIN2A, GRK3, GRM6, GRPEL1, GRSF1, GSDMC, GSG1, GSPT1, GSTM3, GTF3C2, GTPBP8, GUCD1, GUCY1A1,
GXYLT1, HADH, HAO1, HAPSTR1, HAS2, HAS3, HAUS2, HCAR1, HDAC11, HDX, HEATR5B, HECA, HEPH, HEPHL1, HEXIM1, HHLA2, HID1, HIF1A, HIP1, HIPK1, HIVEP1, HLA-E, HMGCS1, HMMR, HNF4A,
HNMT, HNRNPA3, HNRNPU, HOOK3, HOXC13, HOXD1, HOXD3, HPSE, HPSE2, HS2ST1, HS6ST2, HS6ST3, HSD17B11, HSD17B6, HSPA5, HSPB8, HUNK, HYCC1, ICE1, IDE, IER5L, IFT57, IGFBP5, IGSF3, IKBKE,
IKZF2, IKZF4, IL10RA, IL17RA, IL18R1, IL1RAP, IMPDH1, IMPG2, INHBE, INPP4A, INSL5, INSYN2A, INTS6, IQCK, IQGAP1, IRAK3, IRAK4, IRF6, IRGQ, IRS1, IRS2, ISM2, ITGA1, ITGA4, ITGA6,
ITGAV, ITGB8, ITPRIP, IVD, JADE3, JAGN1, JAML, JCAD, JDP2, JMY, JPH1, JPH4, JRK, KATNAL1, KAZN, KBTBD8, KCMF1, KCNA6, KCNA7, KCNF1, KCNH8, KCNJ10, KCNJ2, KCNK10, KCNK5,
KCNMA1, KCNMB2, KCTD12, KCTD16, KCTD20, KCTD4, KCTD7, KCTD9, KDM2A, KDM7A, KERA, KIAA0232, KIAA0513, KIAA1328, KIAA1549, KIAA1671, KIDINS220, KIF1B, KIF1C, KIF3A, KIF3B, KIF5B, KIF5C, KIFC2, KLF12,
KLF17, KLF3, KLF5, KLF9, KLHL14, KLHL15, KLHL21, KLHL3, KLHL31, KLHL4, KLHL42, KLHL6, KLK2, KLLN, KLRC4-KLRK1, KLRK1, KNG1, KNOP1, KPNA4, KRABD4, KRABD5, KRT35, KRT38, KRT77, KSR2,
L2HGDH, L3MBTL1, LAMC1, LAMC2, LAMP1, LAMP2, LAMP3, LANCL1, LARP1B, LBH, LDLR, LDLRAD4, LEPR, LETMD1, LFNG, LGI2, LHFPL3, LHFPL5, LIFR, LILRA5, LIMCH1, LIMK2, LIMS1, LIN28A, LINC01565,
LINC02693, LINC02872, LIX1, LMLN, LMO4, LMTK2, LONRF2, LOX, LPCAT2, LPP, LRCH2, LRIG2, LRP6, LRP8, LRRC25, LRRC27, LRRC58, LRRC8B, LRRTM2, LRRTM4, LSM14B, LURAP1, LURAP1L, LYLDT1, LYPLA1,
LYRM2, LYRM7, LYST, LZTFL1, MACIR, MACO1, MAD2L1BP, MAEL, MAF, MAGEA5P, MAGEC1, MAN1B1, MAN2A2, MANBA, MAP1A, MAPK1, MAPK14, MAPKAP1, MAPKBP1, MARCHF3, MARCHF4, MARS2, MARVELD1, MASP1, MATCAP2,
MAU2, MB21D2, MBP, MCFD2, MCM3, MCM4, MCMDC2, MCTP2, MCTS1, MCUR1, MDGA1, MDGA2, MDM2, ME3, MECP2, MED10, MED12L, MED13, MED27, MED8, MEF2C, MEF2D, MEGF6, MEIS1, MESP2,
METTL15, METTL16, MEX3C, MFAP3L, MFAP5, MFSD6, MGA, MGARP, MGLL, MICAL3, MID1, MIER1, MIER3, MIF4GD, MINAR1, MIPOL1, MISP, MKLN1, MKRN1, MLEC, MMAA, MMP15, MMP19, MMP24, MMP25,
MOCS2, MON2, MPC2, MPEG1, MPPED1, MRAS, MRC1, MREG, MRO, MRPL22, MRTFB, MSANTD4, MSL3, MTHFD2, MTHFSD, MTMR10, MTOR, MTPAP, MTR, MTSS1, MTURN, MTUS1, MTX3, MUC15, MUC20,
MVB12B, MXRA7, MYD88, MYH11, MYH15, MYL2, MYLK3, MYO1F, MYO6, MYOCD, N4BP3, NAA38, NAA40, NACC2, NALF1, NANOS1, NAP1L1, NAPG, NAT10, NAV3, NBEA, NCAM1, NCOR1, NDC1, NDRG3,
NDST1, NDST3, NDUFS2, NECAP1, NEDD4, NEDD9, NEIL2, NET1, NETO1, NF1, NFAM1, NFASC, NFAT5, NFATC2IP, NFATC3, NFYA, NGB, NHERF1, NHERF4, NHS, NHSL3, NIPAL3, NIPSNAP2, NKAIN2, NKD1,
NKPD1, NKX2-1, NKX3-1, NMUR1, NOTCH3, NOTO, NPAS3, NPAT, NPSR1, NPTN, NPTX1, NR1D2, NR2E3, NR3C1, NRCAM, NREP, NRIP3, NRSN1, NRSN2, NSD1, NSD3, NSL1, NT5C2, NT5DC1, NT5DC3,
NTRK2, NUBPL, NUCKS1, NUDT15, NUDT16, NUFIP1, NUFIP2, NUP43, NUP50, NXPE3, NXPH3, NYNRIN, OAS3, OBI1, OCLN, ODAPH, ODF2, OLA1, ONECUT2, OPA1, OPA3, OPCML, OPN5, OR12D3, OR52K2,
ORAI2, ORMDL2, OSBPL6, OSBPL8, OSGIN2, OTOF, OTOR, OTUD3, OTULIN, OTULINL, OVOL1, OXCT1, OXSR1, PAG1, PAGR1, PAK5, PAK6-AS1, PALM2AKAP2, PANK1, PAPPA, PAQR7, PARM1, PARP1, PATE2, PBLD,
PBRM1, PCARE, PCDH1, PCDH7, PCDH9, PCDHA9, PCDHB3, PCGF5, PCMTD1, PCNP, PCSK2, PCYT1B, PDCD2, PDCD7, PDE11A, PDE7B, PDGFRB, PDK3, PDLIM2, PDPR, PDS5A, PDYN, PEG3, PERP, PFDN4,
PFKFB2, PGBD3, PGLYRP4, PGM3, PGP, PGR, PHF14, PHF20L1, PHIP, PHKG2, PHYHIP, PI15, PI4K2A, PICALM, PIK3R5, PIKFYVE, PIP4K2C, PIPOX, PITHD1, PJA2, PKHD1, PKIA, PKLR, PKNOX1, PKP4,
PLA2G15, PLA2G3, PLA2G4E, PLA2G4F, PLA2G5, PLA2G6, PLAGL2, PLCL1, PLCL2, PLEKHA8, PLEKHF2, PLEKHG4B, PLEKHH3, PLEKHM3, PLXDC1, PLXNA4, PMAIP1, POC1B-GALNT4, POFUT3, POGK, POGLUT1, POGZ, POLDIP2, POLR1D, POLR2F,
POLR2M, POLR3A, POM121C, POPDC1, POT1, POU2AF3, POU2F1, POU6F1, PPARGC1A, PPBP, PPCDC, PPFIA4, PPHLN1, PPIA, PPL, PPM1D, PPM1E, PPM1F, PPM1H, PPM1M, PPP1CB, PPP1R12A, PPP1R12B, PPP1R14C, PPP1R16B,
PPP2R2A, PPP2R5A, PPP3R1, PPP6R3, PRAMEF11, PRAMEF15, PRAMEF4, PRAMEF9, PRC1, PRDM15, PREB, PRG2, PRKAA2, PRKAB2, PRKACB, PRKAR2B, PRKCSH, PRLR, PRMT6, PRP4K, PRR11, PRR14L, PRR23A, PRR23C, PRR3,
PRRG1, PRSS45P, PRTG, PSD4, PSEN1, PSMA1, PTCD2, PTCD3, PTCHD1, PTGER3, PTGFR, PTP4A1, PTPN11, PTPRJ, PTPRN, PTPRT, PURB, PUS10, PXDN, QPRT, RAB11A, RAB22A, RAB2A, RAB32, RAB33B,
RAB3B, RAB3GAP2, RAB3IP, RAB9B, RAD18, RAD51, RALGPS1, RALGPS2, RANBP2, RAP1A, RAP1GAP2, RAP1GDS1, RAPGEF6, RAPH1, RASL10A, RASSF3, RASSF8, RAVER2, RBAK, RBBP6, RBFA, RBFOX1, RBM12, RBM14, RBM15B,
RBM17, RBM24, RBM3, RBM41, RBM8A, RBMS2, RC3H1, RCC2, RDH11, RDX, REPS2, RERG, REST, RFFL, RFK, RFLNA, RFT1, RFWD3, RFX3, RFX4, RGS11, RGS9BP, RGSL1, RHBG, RHOBTB3,
RHOH, RHOQ, RIC1, RIC3, RICTOR, RIMBP2, RIMKLB, RIMOC1, RIMS3, RIPK4, RIT1, RLBP1, RLIM, RMDN1, RMDN3, RNASEH1, RNASEH2A, RNF139, RNF14, RNF144B, RNF168, RNF182, RNF185, RNF207, RNF41,
RNF43, RNF8, RNGTT, RNMT, ROCK1, RPAP1, RPL36A, RPL37, RPL37A, RPP30, RPS20, RPS4X, RPS6KA6, RRAGD, RRP15, RRP1B, RSL24D1, RTCB, RTF1, RTKN2, RTL4, RTL9, RTN3, RUFY3, RUNX1T1,
RUSC2, S100A7A, S1PR3, SAA1, SACK1A, SAMD12, SAMTOR, SAR1A, SAR1B, SASH3, SATB2, SAV1, SBNO1, SCAMP1, SCEL, SCG3, SCN1B, SCN2A, SCN3A, SCN3B, SCN4B, SCNM1, SCNN1A, SCP2, SDC1,
SDC2, SDC4, SDHC, SDK1, SDR9C7, SEC14L4, SEC22C, SEC24A, SEC62, SEC63, SELENOI, SEMA4D, SEMA6D, SENP1, SENP7, SEPSECS, SERINC3, SESTD1, SEZ6L, SF3A1, SFPQ, SFXN2, SFXN3, SH3BP2, SH3BP5L,
SH3PXD2A, SH3TC1, SH3TC2, SHB, SHC3, SHC4, SHISAL1, SHROOM3, SHROOM4, SIGLEC1, SIGLEC10, SIGLECL1, SIKE1, SIM1, SIX6, SKP1, SLC10A7, SLC11A2, SLC13A3, SLC16A14, SLC16A7, SLC16A9, SLC1A2, SLC1A4, SLC24A2,
SLC24A4, SLC25A30, SLC25A4, SLC25A40, SLC26A4, SLC26A9, SLC28A3, SLC30A8, SLC33A1, SLC35B4, SLC35F1, SLC36A2, SLC41A1, SLC44A1, SLC46A3, SLC48A1, SLC4A1, SLC4A4, SLC4A8, SLC5A3, SLC6A19, SLC7A1, SLC7A11, SLC7A14, SLC8A1,
SLC9A2, SLC9A4, SLC9A5, SLCO1A2, SLCO3A1, SLFN13, SLITRK4, SMARCA5, SMG5, SMIM3, SMN1, SMN2, SMOC1, SMYD1, SMYD5, SNAPC3, SNRNP25, SNRPE, SNTB1, SNX18, SNX27, SOD1, SOHLH2, SON, SORL1,
SOS1, SOWAHD, SOX5, SP100, SP6, SP7, SPAG9, SPART, SPAST, SPATA13, SPATA31D3, SPATA31D4, SPATA31H1, SPCS2, SPDYE1, SPDYE3, SPDYE5, SPDYE6, SPEG, SPON1, SPPL3, SPR, SPRED1, SPRY3, SPRY4,
SPTBN1, SPTSSA, SQOR, SREK1IP1, SRGAP2, SRGAP3, SRRM4, SRSF10, SRSF6, SRXN1, SSX2IP, ST3GAL4, ST6GAL2, ST8SIA3, STAB2, STAMBP, STARD4, STARD7, STAT2, STEAP2, STEAP4, STIM1, STIM2, STIMATE, STK10,
STK32B, STK4, STMP1, STON1, STRN4, STX16, STX17, STX3, STXBP4, STXBP5L, SUB1, SUFU, SUSD5, SVOP, SYAP1, SYNCRIP, SYNJ2BP, SYNJ2BP-COX16, SYT13, SYT9, TACC1, TAF5L, TAF9, TAFA1, TAFA2,
TAFA5, TANC2, TANGO6, TASOR, TBC1D13, TBC1D22B, TBC1D2B, TBC1D5, TBL2, TBX15, TC2N, TCF25, TCF4, TCHH, TCHP, TCP11L2, TDP1, TEF, TENT5C, TET2, TET3, TFAP2B, TFCP2, TFCP2L1, TFDP2,
TFE3, TGFA, TGFBR1, TGFBR2, THBS2, THRAP3, THUMPD2, TIA1, TICAM2, TIGD5, TIGIT, TIMP3, TINF2, TIPARP, TIPRL, TK2, TLK2, TLL1, TLL2, TMCO1, TMED7-TICAM2, TMEM120B, TMEM121B, TMEM139, TMEM163,
TMEM214, TMEM215, TMEM220, TMEM221, TMEM232, TMEM236, TMEM260, TMEM268, TMEM41A, TMEM41B, TMEM63B, TMEM64, TMEM65, TMEM87B, TMEM91, TMIE, TMLHE, TMOD1, TMOD2, TMOD3, TMPRSS4, TMSB15B, TMT1A, TMTC2, TNFRSF19,
TNFRSF9, TNFSF10, TNKS, TNKS2, TNS4, TOX, TP53INP2, TPCN2, TPD52L2, TPD52L3, TPM3, TPM4, TPP2, TPRG1, TPRG1L, TRAF1, TRAF6, TRAK1, TRAM1L1, TRAM2, TRARG1, TRDMT1, TRDN, TREM1, TRIM10,
TRIM34, TRIM36, TRIM38, TRIM39, TRIM4, TRIM59, TRIM6-TRIM34, TRIM60, TRIM67, TRIM68, TRIM9, TRIOBP, TRIQK, TRNAU1AP, TRPA1, TRPC3, TRPC6, TRPM1, TRPM6, TSFM, TSGA10, TSHR, TSPAN2, TSPYL6, TTC14,
TTC32, TTC39C, TTC9, TTLL2, TTLL4, TUB, TUBGCP2, TULP4, TYMSOS, TYRP1, UBA52, UBAP1, UBD, UBE2D3, UBE2D4, UBE2E1, UBE2H, UBE2K, UBE2M, UBE2Z, UBE4A, UBE4B, UBIAD1, UBL4A, UBN2,
UBXN10, UCHL5, UHMK1, UHRF2, ULBP1, ULK2, UMPS, UNC119B, UNC5D, UNC79, UNC80, UPB1, UPP2, UQCRB, USP13, USP22, USP27X, USP28, USP43, USP46, USP51, USP53, UST, UTP23, UTP25,
VAMP4, VAPB, VASH1, VASH2, VAT1L, VAV2, VCF1, VCL, VDAC1, VENTX, VEZF1, VGLL3, VMA21, VPREB3, VPS13A, VPS13B, VPS13C, VSTM4, VTCN1, VXN, WARS2, WASF2, WASHC4, WDR33, WDR36,
WDR41, WDR5, WDR64, WDR76, WIPF2, WNK1, WNK3, WNT5A, WNT5B, WSCD2, WWC2, XKR5, XPNPEP3, XPO4, XPOT, XPR1, XRCC5, XYLT1, XYLT2, YAF2, YES1, YIPF3, YIPF6, YTHDF1, YTHDF3,
YWHAH, ZBTB1, ZBTB11, ZBTB22, ZBTB34, ZBTB39, ZBTB40, ZBTB41, ZBTB42, ZBTB43, ZBTB5, ZBTB8A, ZDHHC15, ZDHHC2, ZDHHC21, ZDHHC3, ZDHHC9, ZFAND5, ZFP14, ZFP3, ZFP69, ZFP90, ZFTA, ZFYVE26, ZFYVE9,
ZHX1, ZHX2, ZMAT3, ZMIZ2, ZMYM2, ZMYND11, ZNF117, ZNF146, ZNF148, ZNF184, ZNF202, ZNF226, ZNF239, ZNF24, ZNF250, ZNF260, ZNF264, ZNF268, ZNF273, ZNF275, ZNF276, ZNF280D, ZNF285, ZNF286A, ZNF286B,
ZNF287, ZNF320, ZNF322, ZNF326, ZNF35, ZNF354A, ZNF365, ZNF385B, ZNF41, ZNF417, ZNF418, ZNF436, ZNF445, ZNF470, ZNF471, ZNF480, ZNF483, ZNF503, ZNF512, ZNF518A, ZNF532, ZNF549, ZNF572, ZNF587, ZNF592,
ZNF599, ZNF606, ZNF621, ZNF623, ZNF629, ZNF681, ZNF697, ZNF704, ZNF706, ZNF707, ZNF737, ZNF747, ZNF765, ZNF792, ZNF805, ZNF813, ZNF829, ZNF84, ZNF845, ZNF860, ZNHIT6, ZSWIM5, ZXDC, ZZZ3
